Disease: immunodeficiency 114
Species: Homo sapiens
Database: Rat Genome Database disease ontology annotations
Description: A primary immunodeficiency disease that is characterized by the onset of oral ulcers and recurrent skin and respiratory infections in early infancy and that has material basis in homozygous mutation in the SLC19A1 gene on chromosome 21q22.
Identifier: DOID:0061080
Synonyms: folate-responsive immunodeficiency 114; IMD114
Parent terms: is a autosomal recessive disease; is a primary immunodeficiency disease
Evidence codes: IAGP association of genotype and phenotype

Genes annotated directly (1):
- SLC19A1 (solute carrier family 19 member 1): IAGP from ClinVar; IAGP from OMIM
